nasopharynx carcinoma
Caenorhabditis elegans, Alliance of Genome Resources disease annotations

A pharynx cancer that is located in the nasopharynx, the uppermost region of the pharynx or throat, where the nasal passages and auditory tubes join the remainder of the upper respiratory tract.

Identifier: DOID:9261
Synonyms: cancer of nasopharynx; cancer of the nasopharynx; malignant nasopharyngeal tumor; malignant neoplasm of nasopharynx; nasopharyngeal cancer; nasopharyngeal cancers
Parent terms: is a respiratory system cancer; is a pharynx cancer; is a carcinoma; is a Nasopharyngeal Neoplasms
Evidence codes: IEA electronic annotation

Associated genes (95):
- acr-8 (AcetylCholine Receptor): implicated via orthology, IEA based on CHRNA5 (Hsa)
- atl-1 (Serine/threonine-protein kinase ATR;non-specific serine/threonine protein kinase): marker via orthology, IEA based on ATR (Hsa)
- atm-1 (Serine/threonine-protein kinase ATM): marker via orthology, IEA based on ATM (Hsa)
- brc-1 (Breast cancer type 1 susceptibility protein homolog;RING-type E3 ubiquitin transferase BRCA1): implicated via orthology, IEA based on BRCA1 (Hsa)
- ced-9 (Apoptosis regulator ced-9): marker via orthology, IEA based on BCL2 (Hsa)
- crt-1 (Calreticulin): marker via orthology, IEA based on CALR (Hsa)
- cyd-1 (G1/S-specific cyclin-D): marker via orthology, IEA based on CCND2 (Hsa)
- cyn-1 (Peptidyl-prolyl cis-trans isomerase 1): marker via orthology, IEA based on PPIA (Hsa)
- cyn-2 (Peptidyl-prolyl cis-trans isomerase 2): marker via orthology, IEA based on PPIA (Hsa)
- cyn-3 (Peptidyl-prolyl cis-trans isomerase 3): marker via orthology, IEA based on PPIA (Hsa)
- cyn-7 (Peptidyl-prolyl cis-trans isomerase 7): marker via orthology, IEA based on PPIA (Hsa)
- cyp-23A1 (CYtochrome P450 family): implicated via orthology, IEA based on CYP2E1 (Hsa)
- cyp-33A1 (CYtochrome P450 family): implicated via orthology, IEA based on CYP2E1 (Hsa)
- cyp-33B1 (CYtochrome P450 family): implicated via orthology, IEA based on CYP2E1 (Hsa)
- cyp-33C1 (CYtochrome P450 family): implicated via orthology, IEA based on CYP2E1 (Hsa)
- cyp-33C11 (CYtochrome P450 family): implicated via orthology, IEA based on CYP2E1 (Hsa)
- cyp-33C12 (CYtochrome P450 family): implicated via orthology, IEA based on CYP2E1 (Hsa)
- cyp-33C2 (CYtochrome P450 family): implicated via orthology, IEA based on CYP2E1 (Hsa)
- cyp-33C3 (CYtochrome P450 family): implicated via orthology, IEA based on CYP2E1 (Hsa)
- cyp-33C4 (CYtochrome P450 family): implicated via orthology, IEA based on CYP2E1 (Hsa)
- cyp-33C5 (CYtochrome P450 family): implicated via orthology, IEA based on CYP2E1 (Hsa)
- cyp-33C6 (CYtochrome P450 family): implicated via orthology, IEA based on CYP2E1 (Hsa)
- cyp-33C7 (CYtochrome P450 family): implicated via orthology, IEA based on CYP2E1 (Hsa)
- cyp-33C8 (CYtochrome P450 family): implicated via orthology, IEA based on CYP2E1 (Hsa)
- cyp-33C9 (CYtochrome P450 family): implicated via orthology, IEA based on CYP2E1 (Hsa)
- cyp-33D1 (CYtochrome P450 family): implicated via orthology, IEA based on CYP2E1 (Hsa)
- cyp-33D3 (CYtochrome P450 family): implicated via orthology, IEA based on CYP2E1 (Hsa)
- cyp-33E1 (CYtochrome P450 family): implicated via orthology, IEA based on CYP2E1 (Hsa)
- cyp-33E2 (CYtochrome P450 family): implicated via orthology, IEA based on CYP2E1 (Hsa)
- cyp-34A1 (CYtochrome P450 family): implicated via orthology, IEA based on CYP2E1 (Hsa)
- cyp-34A10 (CYtochrome P450 family): implicated via orthology, IEA based on CYP2E1 (Hsa)
- cyp-34A2 (CYtochrome P450 family): implicated via orthology, IEA based on CYP2E1 (Hsa)
- cyp-34A5 (CYtochrome P450 family): implicated via orthology, IEA based on CYP2E1 (Hsa)
- cyp-34A6 (CYtochrome P450 family): implicated via orthology, IEA based on CYP2E1 (Hsa)
- cyp-34A7 (CYtochrome P450 family): implicated via orthology, IEA based on CYP2E1 (Hsa)
- cyp-34A8 (CYtochrome P450 family): implicated via orthology, IEA based on CYP2E1 (Hsa)
- cyp-34A9 (CYtochrome P450 family): implicated via orthology, IEA based on CYP2E1 (Hsa)
- cyp-35A1 (CYtochrome P450 family): implicated via orthology, IEA based on CYP2E1 (Hsa)
- cyp-35A2 (CYtochrome P450 family): implicated via orthology, IEA based on CYP2E1 (Hsa)
- cyp-35A3 (CYtochrome P450 family): implicated via orthology, IEA based on CYP2E1 (Hsa)
- cyp-35A4 (CYtochrome P450 family): implicated via orthology, IEA based on CYP2E1 (Hsa)
- cyp-35A5 (CYtochrome P450 family): implicated via orthology, IEA based on CYP2E1 (Hsa)
- cyp-35B1 (CYtochrome P450 family): implicated via orthology, IEA based on CYP2E1 (Hsa)
- cyp-35B2 (CYtochrome P450 family): implicated via orthology, IEA based on CYP2E1 (Hsa)
- cyp-35B3 (CYtochrome P450 family): implicated via orthology, IEA based on CYP2E1 (Hsa)
- cyp-35C1 (CYtochrome P450 family): implicated via orthology, IEA based on CYP2E1 (Hsa)
- cyp-35D1 (putative cytochrome P450 cyp-35D1): implicated via orthology, IEA based on CYP2E1 (Hsa)
- cyp-36A1 (putative cytochrome P450 CYP36A1): implicated via orthology, IEA based on CYP2E1 (Hsa)
- dach-1 (CYtochrome P450 family): implicated via orthology, IEA based on CYP2E1 (Hsa)
- ddr-2 (Discoidin domain-containing receptor tyrosine kinase B): marker via orthology, IEA based on DDR2 (Hsa)
- din-1 (Daf-12-interacting protein 1): marker via orthology, IEA based on SPEN (Hsa)
- efn-2 (Ephrin RBD domain-containing protein): marker via orthology, IEA based on EFNB2 (Hsa)
- efn-3 (Ephrin RBD domain-containing protein): marker via orthology, IEA based on EFNB2 (Hsa)
- efn-4 (Ephrin-4): marker via orthology, IEA based on EFNB2 (Hsa)
- egl-15 (Myoblast growth factor receptor egl-15;receptor protein-tyrosine kinase): marker via orthology, IEA based on FGFR4 (Hsa)
- F11E6.8 (Protein kinase domain-containing protein;Serine-threonine/tyrosine-protein kinase catalytic domain-containing protein): implicated via orthology, IEA based on MST1R (Hsa)
- F59F5.3 (Protein kinase domain-containing protein): implicated via orthology, IEA based on CSF1R (Hsa)
- fubl-1 (K Homology domain-containing protein): marker via orthology, IEA based on FUBP1 (Hsa)
- fubl-2 (K Homology domain-containing protein): marker via orthology, IEA based on FUBP1 (Hsa)
- fubl-3 (K Homology domain-containing protein): marker via orthology, IEA based on FUBP1 (Hsa)
- fubl-4 (K Homology domain-containing protein): marker via orthology, IEA based on FUBP1 (Hsa)
- gap-2 (Ras GTPase-activating protein gap-2): marker via orthology, IEA based on DAB2IP (Hsa)
- gpx-3 (Glutathione peroxidase 3): implicated via orthology, IEA based on GPX1 (Hsa)
- gst-10 (Glutathione S-transferase P 10;glutathione transferase): marker via orthology, IEA based on GSTM1 (Hsa)
- gst-23 (Glutathione S-transferase): marker via orthology, IEA based on GSTM1 (Hsa)
- let-23 (Receptor tyrosine-protein kinase let-23;receptor protein-tyrosine kinase): marker via orthology, IEA based on ERBB3 (Hsa)
- let-526 (ARID domain-containing protein): marker via orthology, IEA based on ARID1A (Hsa)
- lev-9 (Protein lev-9): implicated via orthology, IEA based on CR2 (Hsa)
- mes-2 (Histone-lysine N-methyltransferase mes-2): marker via orthology, IEA based on EZH2 (Hsa)
- mkk-4 (MAP kinase kinase mkk-4): implicated via orthology, IEA based on MAP2K4 (Hsa)
- nmr-2 (Ionotropic glutamate receptor C-terminal domain-containing protein;PBPe domain-containing protein): marker via orthology, IEA based on GRIN2A (Hsa)
- pmk-1 (Mitogen-activated protein kinase pmk-1): implicated via orthology, IEA based on MAPK14 (Hsa)
- pmk-2 (Mitogen-activated protein kinase pmk-2;mitogen-activated protein kinase): implicated via orthology, IEA based on MAPK14 (Hsa)
- rac-2 (Ras-related protein rac-2): marker via orthology, IEA based on RAC1 (Hsa)
- sek-6 (mitogen-activated protein kinase kinase): implicated via orthology, IEA based on MAP2K4 (Hsa)
- set-16 (PHD-type domain-containing protein): marker via orthology, IEA based on KMT2C (Hsa)
- snr-3 (Sm domain-containing protein;putative small nuclear ribonucleoprotein Sm D1): marker via orthology, IEA based on SNRPD1 (Hsa)
- snr-5 (putative small nuclear ribonucleoprotein F): marker via orthology, IEA based on SNRPF (Hsa)
- snr-6 (putative small nuclear ribonucleoprotein E): marker via orthology, IEA based on SNRPE (Hsa)
- snr-7 (putative small nuclear ribonucleoprotein G): marker via orthology, IEA based on SNRPG (Hsa)
- src-1 (Tyrosine protein-kinase src-1): marker via orthology, IEA based on SRC (Hsa)
- src-2 (Tyrosine protein-kinase src-2): marker via orthology, IEA based on SRC (Hsa)
- sta-1 (Signal transducer and activator of transcription 1): marker via orthology, IEA based on STAT3 (Hsa)
- T13H5.8 (Lipid scramblase CLPTM1L): marker via orthology, IEA based on CLPTM1L (Hsa) | implicated via orthology, IEA based on CLPTM1L (Hsa)
- T22F3.12 (Peptidyl-prolyl cis-trans isomerase): marker via orthology, IEA based on PPIA (Hsa)
- tcab-1 (WD_REPEATS_REGION domain-containing protein): marker via orthology, IEA based on WRAP53 (Hsa)
- trpa-1 (Ion transport domain-containing protein;Transient receptor potential cation channel subfamily A member 1 homolog): marker via orthology, IEA based on TRPA1 (Hsa)
- trt-1 (Telomerase reverse transcriptase): marker via orthology, IEA based on TERT (Hsa)
- unc-38 (Acetylcholine receptor subunit alpha-type unc-38): implicated via orthology, IEA based on CHRNA5 (Hsa)
- unc-63 (Acetylcholine receptor subunit alpha-type unc-63): implicated via orthology, IEA based on CHRNA5 (Hsa)
- vab-2 (Ephrin RBD domain-containing protein): marker via orthology, IEA based on EFNB2 (Hsa)
- ver-1 (Protein ver-1): marker via orthology, IEA based on FLT1 (Hsa), KDR (Hsa)
- ver-3 (Tyrosine-protein kinase receptor ver-3): marker via orthology, IEA based on FLT1 (Hsa), KDR (Hsa)
- ver-4 (Tyrosine-protein kinase receptor ver-4): marker via orthology, IEA based on FLT1 (Hsa), KDR (Hsa)
- xpc-1 (XPC (Xeroderma Pigmentosum group C) DNA repair gene homolog): implicated via orthology, IEA based on XPC (Hsa)
